ABC-type taurine transporter transporter activity
Mus musculus, Gene Ontology annotations

Enables the transfer of taurine from one side of a membrane to the other according to the reaction: ATP + H2O + taurine(out) = ADP + phosphate + taurine(in).

Identifier: GO:0015411
Synonyms: taurine ABC transporter
Parent terms: is a taurine transmembrane transporter activity; is a ABC-type alkanesulfonate transporter transporter activity
Aspect: molecular function
Evidence codes: IEA electronic annotation; ISO sequence orthology

Genes annotated directly (1):
- Slc36a1 (solute carrier family 36 (proton/amino acid symporter), member 1): enables, IEA; ISO
